Organism: Macaca mulatta
Source: Gene Ontology annotations
Aspect: biological process
Evidence codes: ISS sequence or structural similarity

Genes annotated directly (1):
- RIPK3 (receptor interacting serine/threonine kinase 3): involved in, ISS

Further genes annotated to more specific terms (2):
- FADD (Fas associated via death domain)
- TSC22D3 (TSC22 domain family member 3)

GO term: regulation of activation-induced cell death of T cells
Any process that modulates the occurrence or rate of activation-induced cell death of T cells.
Identifier: GO:0070235
Synonyms: regulation of activation-induced cell death of T lymphocytes; regulation of activation-induced cell death of T-cells; regulation of activation-induced cell death of T-lymphocytes
Parent terms: is a regulation of immune system process; is a regulation of T cell apoptotic process
Regulates: regulates activation-induced cell death of T cells
Child terms with annotated genes: negative regulation of activation-induced cell death of T cells (2)
